# autophagy pathway

Organism: Homo sapiens
Source: Rat Genome Database Pathway Ontology annotations
Evidence codes: IEA electronic annotation; IMP mutant phenotype; ISO sequence orthology; TAS traceable author statement

The autophagic pathway involves the sequestration of misfolded or long-lived proteins and of defective organelles within double membrane vesicles, and delivery of the cargo to lysosomes for degradation and recycling. It is also known as macroautophagy, or bulk autophagy.

Genes annotated directly (44):
- ACP2 (acid phosphatase 2, lysosomal): ISO PMID:18690537
- ATG10 (autophagy related 10): TAS PMID:15325588; TAS PMID:20034776
- ATG12 (autophagy related 12): TAS PMID:15325588; TAS PMID:20034776; IEA from KEGG; 1 more
- ATG13 (autophagy related 13): TAS PMID:20034776
- ATG14 (autophagy related 14): TAS PMID:20034776
- ATG16L1 (autophagy related 16 like 1): TAS PMID:15325588; TAS PMID:20034776
- ATG16L2 (autophagy related 16 like 2): TAS PMID:15325588; TAS PMID:20034776
- ATG3 (autophagy related 3): TAS PMID:15325588; TAS PMID:20034776; IEA from KEGG; 1 more
- ATG4A (autophagy related 4A cysteine peptidase): TAS PMID:15325588; IEA from KEGG
- ATG4B (autophagy related 4B cysteine peptidase): TAS PMID:15325588; IEA from KEGG
- ATG4C (autophagy related 4C cysteine peptidase): TAS PMID:15325588; IEA from KEGG
- ATG4D (autophagy related 4D cysteine peptidase): TAS PMID:15325588; IEA from KEGG
- ATG5 (autophagy related 5): TAS PMID:20034776; IEA from KEGG; ISO PMID:18059433
- ATG7 (autophagy related 7): TAS PMID:15325588; TAS PMID:20034776; IEA from KEGG; 1 more
- ATG9A (autophagy related 9A): TAS PMID:20034776
- ATG9B (autophagy related 9B): TAS PMID:20034776
- BECN1 (beclin 1): TAS PMID:15325588; TAS PMID:20034776; IEA from KEGG; 1 more
- CHMP2B (charged multivesicular body protein 2B): TAS PMID:19535733
- CHMP3 (charged multivesicular body protein 3): TAS PMID:19535733
- GABARAP (GABA type A receptor-associated protein): IMP PMID:20562859; TAS PMID:15325588; IEA from KEGG
- GABARAPL1 (GABA type A receptor associated protein like 1): IMP PMID:20562859; IEA from KEGG
- GABARAPL2 (GABA type A receptor associated protein like 2): IMP PMID:20562859; TAS PMID:15325588; IEA from KEGG
- HGS (hepatocyte growth factor-regulated tyrosine kinase substrate): TAS PMID:19535733
- LAMP1 (lysosome associated membrane protein 1): ISO PMID:18690537; ISO PMID:20548331
- LAMP2 (lysosome associated membrane protein 2): ISO PMID:20548331
- MAP1LC3A (microtubule associated protein 1 light chain 3 alpha): IMP PMID:20562859; TAS PMID:15325588; ISO PMID:17665967
- MAP1LC3B (microtubule associated protein 1 light chain 3 beta): IMP PMID:20562859; TAS PMID:15325588
- MAP1LC3C (microtubule associated protein 1 light chain 3 gamma): IMP PMID:20562859
- PIK3C3 (phosphatidylinositol 3-kinase catalytic subunit type 3): TAS PMID:20034776; IEA from KEGG
- PIK3R4 (phosphoinositide-3-kinase regulatory subunit 4): TAS PMID:20034776; IEA from KEGG
- RAB11A (RAB11A, member RAS oncogene family): TAS PMID:20548331
- RAB33B (RAB33B, member RAS oncogene family): TAS PMID:20548331
- RAB5A (RAB5A, member RAS oncogene family): TAS PMID:20548331
- RAB7A (RAB7A, member RAS oncogene family): TAS PMID:20548331
- RB1CC1 (RB1 inducible coiled-coil 1): TAS PMID:20034776
- RUBCN (rubicon autophagy regulator): TAS PMID:20034776
- SNF8 (SNF8 subunit of ESCRT-II): TAS PMID:19535733
- TSG101 (tumor susceptibility 101): TAS PMID:19535733
- ULK1 (unc-51 like autophagy activating kinase 1): TAS PMID:15325588; TAS PMID:20034776; IEA from KEGG
- ULK2 (unc-51 like autophagy activating kinase 2): TAS PMID:20034776; IEA from KEGG
- UVRAG (UV radiation resistance associated): TAS PMID:20034776
- VAMP3 (vesicle associated membrane protein 3): TAS PMID:20548331
- VAMP7 (vesicle associated membrane protein 7): TAS PMID:20548331
- VPS4A (vacuolar protein sorting 4 homolog A): TAS PMID:19535733

Genes annotated directly: IEA from KEGG (18):
- IFNA1 (interferon alpha 1)
- IFNG (interferon gamma)
- PRKAA2 (protein kinase AMP-activated catalytic subunit alpha 2)
- IFNA4 (interferon alpha 4)
- IFNA14 (interferon alpha 14)
- IFNA13 (interferon alpha 13)
- IFNA16 (interferon alpha 16)
- IFNA21 (interferon alpha 21)
- IFNA5 (interferon alpha 5)
- IFNA8 (interferon alpha 8)
- PRKAA1 (protein kinase AMP-activated catalytic subunit alpha 1)
- IFNA6 (interferon alpha 6)
- INS (insulin)
- IFNA17 (interferon alpha 17)
- ULK3 (unc-51 like kinase 3)
- IFNA7 (interferon alpha 7)
- IFNA2 (interferon alpha 2)
- IFNA10 (interferon alpha 10)

Identifier: PW:0000278
Parent terms: is a cellular autophagy pathway
